Organism: Rattus norvegicus
Source: miEAA, GO Annotations indirect mature

microRNAs (5):
- rno-miR-34a-5p
- rno-miR-378a-3p
- rno-miR-378a-5p
- rno-miR-27a-3p
- rno-miR-34a-3p

microRNA set: positive regulation of viral genome replication (GO:0045070)
